Set: Ganglioside GD1b (d18:1/12:0)
Species: Homo sapiens
Database: Harmonizome dataset HMDB Metabolites of Enzymes
Link: http://www.hmdb.ca/metabolites/HMDB11822
Set type: metabolite
Association: protein-metabolite associations by manual literature curation
Measurement: association by literature curation

Genes (39):
PLEKHA8P1, PIGN, PIGX, PIGQ, GM2A, PIGS, PIGG, PIGZ, GLTPD2, PIGT, PIGK, CD1C, GBGT1, CD1B, PIGL, GBA2, PIGM, GLTP, PIGP, GPAA1, PIGU, PIGF, CD1E, PIGO, CPTP,
PIGH, PIGY, CD1A, PIGB, PIGC, PIGV, PLEKHA8, PIGA, CD1D, PIGW, NPC2, LBP, B3GALT5, B3GNT5
